Organism: Homo sapiens
Source: Enrichr library Orphanet Augmented 2021
Set type: genes associated with a disease
Resource: http://www.orphadata.org/

Genes (101):
ITSN2, ASH1L, ERCC6L2, PRR14L, PPP1R12A, USP34, XRN1, NIPBL, SMG1, UBR1, LNPEP, PHIP, FRYL, VCPIP1, DENND4C, SMG1P1, ZNF451, ARFGEF1, ATP11B, RELCH, BLTP1, RANBP2, ACAP2, CNTRL, INO80D,
VPS13C, CDK13, MORC3, USP25, TRAPPC8, MAP3K2, SCAF11, WAPL, MKLN1, RNF169, DICER1, RASA2, ATXN7, TUT7, SP3, ZNF292, RAPGEF6, NPAT, TRPM7, KAT6A, BRD10, MON2, ERBIN, KDM5A, RESF1,
ROCK1, ATAD2B, PCF11, ATF7IP, MED13, BIRC6, UBR2, SETX, CEP350, AKAP13, SPG11, WASHC4, VPS8, RNF213, JMJD1C, TASOR, BTAF1, DYRK1A, OSBPL8, TRIP12, USF3, USP15, HEATR5B, ZNF407, ZBTB37,
HERC1, SENP6, SMCHD1, BOD1L1, HELZ, PHF3, ZNF148, SMG1P3, DMXL1, RICTOR, ATM, ARID4B, CEP192, INTS6, NIN, PIKFYVE, TAF1, VPS13B, MYCBP2, HIPK3, PHC3, CENPC, KMT2C, DDX6, TMF1,
RC3H1

Gene set: Amyotrophic lateral sclerosis type 4 ORPHA:357043
